Organism: Candida parapsilosis CDC317
Source: Gene Ontology annotations
Aspect: molecular function
Evidence codes: IEA electronic annotation

Genes annotated directly (1):
- DFG10 (putative polyprenol reductase): enables, IEA

GO term: 3-oxo-5-alpha-steroid 4-dehydrogenase activity
Catalysis of the reaction: a 3-oxo-5-alpha-steroid + acceptor = a 3-oxo-delta(4)-steroid + reduced acceptor.
Identifier: GO:0003865
Parent terms: is a steroid dehydrogenase activity, acting on the CH-CH group of donors
